Organism: Homo sapiens
Source: RegNetwork

Targets (25):
ABCC3, ABCC6, ASXL1, BMP4, CCND1, DKK1, FGF4, ISL1, ITGA6, L1TD1, LHX3, MKI67, MMP3, NR5A1, NTRK3, PAX6, PGA5, PLAC1, POU2F1, POU4F2, POU5F1, RHO, SEMA6A, TUBB3, VIM

Regulator: SOX2 (SRY-box transcription factor 2)
